Organism: Homo sapiens
Source: GenCC gene-disease validity submissions

Genes (1):
- EXOSC2 (exosome component 2): limited (autosomal recessive, Ambry Genetics); strong (autosomal recessive, Labcorp Genetics (formerly Invitae)) PMID:26843489 PMID:29302074; supportive (autosomal recessive, Orphanet) PMID:26843489; limited (autosomal recessive, G2P) PMID:26843489 PMID:36069504; 2 more

Disease: retinitis pigmentosa-hearing loss-premature aging-short stature-facial dysmorphism syndrome
Identifier: MONDO:0044634
